# TCF4-AS1

Organism: Homo sapiens
Source: Enrichr library lncHUB lncRNA Co-Expression
Set type: genes whose expression correlates most with the named gene across public RNA-seq samples
Resource: https://amp.pharm.mssm.edu/lnchub/

Genes (100):
- ABCA13 (ATP binding cassette subfamily A member 13)
- ABCC1 (ATP binding cassette subfamily C member 1 (ABCC1 blood group))
- ABCC5 (ATP binding cassette subfamily C member 5)
- ACAP2 (ArfGAP with coiled-coil, ankyrin repeat and PH domains 2)
- ACKR3 (atypical chemokine receptor 3)
- ACTL6A (actin like 6A)
- ADAM17 (ADAM metallopeptidase domain 17)
- ADAM23 (ADAM metallopeptidase domain 23)
- ADH7 (alcohol dehydrogenase 7 (class IV), mu or sigma polypeptide)
- AKR1B10 (aldo-keto reductase family 1 member B10)
- AKR1C1 (aldo-keto reductase family 1 member C1)
- AKR1C2 (aldo-keto reductase family 1 member C2)
- AKR1C3 (aldo-keto reductase family 1 member C3)
- ALDH3A1 (aldehyde dehydrogenase 3 family member A1)
- ALMS1 (ALMS1 centrosome and basal body associated protein)
- ANKUB1 (ankyrin repeat and ubiquitin domain containing 1)
- ARTN (artemin)
- C4orf17 (chromosome 4 open reading frame 17)
- CABYR (calcium binding tyrosine phosphorylation regulated)
- CBR3 (carbonyl reductase 3)
- CCDC144NL (CCDC144A N-terminal like (pseudogene))
- CCDC190 (coiled-coil domain containing 190)
- CEP20 (centrosomal protein 20)
- CES1 (carboxylesterase 1)
- CHAC2 (ChaC glutathione specific gamma-glutamylcyclotransferase 2)
- CLDN20 (claudin 20)
- COA6 (cytochrome c oxidase assembly factor 6)
- CYP4F11 (cytochrome P450 family 4 subfamily F member 11)
- CYP4F3 (cytochrome P450 family 4 subfamily F member 3)
- DCHS2 (dachsous cadherin-related 2)
- DIPK2A (divergent protein kinase domain 2A)
- DLG1 (discs large MAGUK scaffold protein 1)
- EDDM13 (epididymal protein 13)
- ELOA3BP (elongin A3 family member B, pseudogene)
- ELOA3DP (elongin A3 family member D, pseudogene)
- ELOA3P (elongin A3, pseudogene)
- FAT3 (FAT atypical cadherin 3)
- G6PD (glucose-6-phosphate dehydrogenase)
- GCLC (glutamate-cysteine ligase catalytic subunit)
- GCLM (glutamate-cysteine ligase modifier subunit)
- GPC1 (glypican 1)
- GSR (glutathione-disulfide reductase)
- H2BC14 (H2B clustered histone 14)
- IGSF10 (immunoglobulin superfamily member 10)
- LSG1 (large 60S subunit nuclear export GTPase 1)
- MAP3K13 (mitogen-activated protein kinase kinase kinase 13)
- MARK1 (microtubule affinity regulating kinase 1)
- ME1 (malic enzyme 1)
- MMACHC (metabolism of cobalamin associated C)
- MTX3 (metaxin 3)
- NAMPT (nicotinamide phosphoribosyltransferase)
- NFE2L2 (NFE2 like bZIP transcription factor 2)
- ODAD2 (outer dynein arm docking complex subunit 2)
- OR10D3 (olfactory receptor family 10 subfamily D member 3)
- OR8B4 (olfactory receptor family 8 subfamily B member 4)
- OR8B8 (olfactory receptor family 8 subfamily B member 8)
- PANX2 (pannexin 2)
- PARL (presenilin associated rhomboid like)
- PCYT1A (phosphate cytidylyltransferase 1A, choline)
- PDCD10 (programmed cell death 10)
- PGD (phosphogluconate dehydrogenase)
- PIGX (phosphatidylinositol glycan anchor biosynthesis class X)
- PRDX1 (peroxiredoxin 1)
- PTDSS1 (phosphatidylserine synthase 1)
- PTHLH (parathyroid hormone like hormone)
- RASSF9 (Ras association domain family member 9)
- RBM19 (RNA binding motif protein 19)
- RIT1 (Ras like without CAAX 1)
- RNF168 (ring finger protein 168)
- RNF217 (ring finger protein 217)
- RSRC1 (arginine and serine rich coiled-coil 1)
- SELENOI (selenoprotein I)
- SENP5 (SUMO specific peptidase 5)
- SLC35G1 (solute carrier family 35 member G1)
- SLC7A11 (solute carrier family 7 member 11)
- SOST (sclerostin)
- SPAST (spastin)
- SRXN1 (sulfiredoxin 1)
- TALDO1 (transaldolase 1)
- TAS2R30 (taste 2 receptor member 30)
- TAS2R31 (taste 2 receptor member 31)
- TBCCD1 (TBCC domain containing 1)
- TEX47 (testis expressed 47)
- TMEM17 (transmembrane protein 17)
- TMTC3 (transmembrane O-mannosyltransferase targeting cadherins 3)
- TP63 (tumor protein p63)
- TRIM16 (tripartite motif containing 16)
- TRIM16L (tripartite motif containing 16 like (pseudogene))
- TSHZ2 (teashirt zinc finger homeobox 2)
- TXN (thioredoxin)
- UBXN7 (UBX domain protein 7)
- WDPCP (WD repeat containing planar cell polarity effector)
- WDR53 (WD repeat domain 53)
- WNT5A (Wnt family member 5A)
- YEATS2 (YEATS domain containing 2)
- ZBED4 (zinc finger BED-type containing 4)
- ZFHX4 (zinc finger homeobox 4)
- ZNF280C (zinc finger protein 280C)
- ZNF286A (zinc finger protein 286A)
- ZNF639 (zinc finger protein 639)
